# negative regulation of mast cell differentiation

Organism: Macaca mulatta
Source: Gene Ontology annotations
Aspect: biological process
Evidence codes: IEA electronic annotation

Any process that decreases the rate, frequency or extent of mast cell differentiation, the process in which a relatively unspecialized myeloid precursor cell acquires the specialized features of a mast cell. A mast cell is a cell that is found in almost all tissues containing numerous basophilic granules and capable of releasing large amounts of histamine and heparin upon activation.

Genes annotated directly (1):
- ZFPM1 (zinc finger protein, FOG family member 1): involved in, IEA

Identifier: GO:0060377
Parent terms: is a negative regulation of myeloid leukocyte differentiation; is a regulation of mast cell differentiation
Regulates: negatively regulates mast cell differentiation
